Melanocyte, Skin, Spitz nevi
Homo sapiens, CellMarker 2.0

Cell Ontology: CL:0000148
Papers: Cutaneous soft tissue tumors: diagnostically disorienting epithelioid tumors that are not epithelial, and other perplexing mesenchymal lesions. Modern pathology : an official journal of the United States and Canadian Academy 2019 (PMID 31685962)
Tissue: Skin
Condition: Spitz nevi

Marker genes (4):
- Melan-A: review (PMID 31685962)
- PMEL (premelanosome protein): reported as HMB45; review (PMID 31685962)
- S100 protein: review (PMID 31685962)
- SOX10 (SRY-box transcription factor 10): review (PMID 31685962)
